microRNA set: GO0070474 positive regulation of uterine smooth muscle contraction
Species: Homo sapiens
Database: miEAA, miRWalk GO mature

microRNAs (2):
- hsa-miR-335-5p
- hsa-miR-1-3p
